GO term: bis(5'-nucleosyl)-tetraphosphatase (asymmetrical) activity
Species: Macaca mulatta
Database: Gene Ontology annotations
Description: Catalysis of the reaction: P(1),P(4)-bis(5'-nucleosyl)tetraphosphate + H2O = NTP + NMP. Acts on bis(5'-guanosyl)-, bis(5'-xanthosyl)-, bis(5'-adenosyl)- and bis(5'-uridyl)-tetraphosphate.
Identifier: GO:0004081
Parent terms: is a bis(5'-nucleosyl)-tetraphosphatase activity
Aspect: molecular function
Evidence codes: IBA biological aspect of ancestor; IEA electronic annotation

Genes annotated directly (3):
- ENPP3 (ectonucleotide pyrophosphatase/phosphodiesterase 3): enables, IEA
- GARS1 (glycyl-tRNA synthetase 1): enables, IEA
- NUDT2 (nudix hydrolase 2): enables, IEA; IBA
